Structure: ABalpppppp
Species: Caenorhabditis elegans
Database: Alliance of Genome Resources curated wild-type expression
Description: embryonic cell
Identifier: WBbt:0006396
Parent terms: is a embryonic cell

Genes expressed here (2):
- elt-6 (Transcription factor elt-6): (Nematoda Life Stage, in situ reporter) PMID:11532911
- egl-18 (Putative transcription factor egl-18): (Nematoda Life Stage, in situ reporter) PMID:11532911
